Organism: Homo sapiens
Source: Enrichr library PheWeb 2019
Set type: genes mapped to variants associated with a trait
Resource: http://pheweb.sph.umich.edu/

Genes (15):
KAZN, SLC1A1, PLCB1, SOCS6, TNR, MAP1LC3B2, IL1RAPL1, CYP7B1, AC074091.13, CDK15, ERG, GPC5, SYK, SNAI1, PLD5

Set: Neuralgia, neuritis, and radiculitis NOS
